Organism: Homo sapiens
Source: Harmonizome dataset Pathway Commons Protein-Protein Interactions
Set type: interacting protein
Association: protein-protein associations from low-throughput or high-throughput protein-protein interaction data
Measurement: association by data aggregation

Genes (3):
CNOT7, UBC, XIAP

Set: SCARA3
scavenger receptor class A, member 3. This gene encodes a macrophage scavenger receptor-like protein. This protein has been shown to deplete reactive oxygen species, and thus play an important role in protecting cells from oxidative stress. The expression of this gene is induced by oxidative stress. Alternatively spliced transcript variants encoding distinct isoforms have been described. [provided by RefSeq, Jul 2008] (NCBI Entrez Gene Database, 51435)
Link: http://www.ncbi.nlm.nih.gov/gene/51435
